# TG(22:2(13Z,16Z)/22:2(13Z,16Z)/o-18:0)

Organism: Homo sapiens
Source: Harmonizome dataset HMDB Metabolites of Enzymes
Set type: metabolite
Association: protein-metabolite associations by manual literature curation
Measurement: association by literature curation

Genes (34):
APOA1, APOA4, APOA5, APOB, APOC3, APOE, CD36, CEL, CES1, CETP, CPT1A, CPT1B, CPT2, DGAT1, DGAT2, LIPA, LIPC, LIPE, LIPF, LIPG, LPL, MGLL, MOGAT1, MOGAT2, MOGAT3,
MTTP, P4HB, PLB1, PNLIP, PNLIPRP1, PNLIPRP2, PNPLA3, PNPLA4, SLC27A1

Link: http://www.hmdb.ca/metabolites/HMDB54550
